paraxial mesodermal cell fate commitment (GO:0048343)
Mus musculus, miEAA, GO Annotations indirect mature

microRNAs (4):
mmu-miR-27a-3p mmu-miR-16-5p mmu-miR-3065-5p mmu-miR-15a-5p
